microtubule organizing center
Caenorhabditis elegans, Gene Ontology annotations

An intracellular structure that can catalyze gamma-tubulin-dependent microtubule nucleation and that can anchor microtubules by interacting with their minus ends, plus ends or sides.

Identifier: GO:0005815
Synonyms: microtubule organising centre; MTOC
Parent terms: is a cellular anatomical structure; part of microtubule cytoskeleton
Child terms with annotated genes: gamma-tubulin complex (6); centrosome (94); centriole (20); katanin complex (4); ciliary basal body (45)
Aspect: cellular component
Evidence codes: IBA biological aspect of ancestor; IDA direct assay; IEA electronic annotation

Genes annotated directly (4):
- ift-81 (Intraflagellar transport protein 81 homolog): located in, IEA
- cyk-3 (Ubiquitin carboxyl-terminal hydrolase cyk-3): located in, IDA (existence overlaps mitotic metaphase; existence overlaps WBls:0000003) PMID:11683918; IEA
- pptr-2 (Serine/threonine protein phosphatase 2A regulatory subunit): located in, IEA
- gip-1 (Gamma tubulin complex component protein N-terminal domain-containing protein;Gamma-tubulin complex component): located in, IEA

Genes annotated directly: is active in, IBA (29):
cye-1, cls-2, klp-15, che-13, W07G1.1, C06C3.3, ebp-1, cyd-1, cls-1, T12C9.7, T24A6.1, cyb-2.1, ebp-3, F01G10.5, cya-2, ebp-2, cya-1, dyf-3, dyf-6, lin-5, rpi-1, cls-3, cyb-1, H05L14.3, osm-3,
F08F1.9, rfs-1, T07F10.5, cyb-2.2

Further genes annotated to more specific terms (134):
- plk-2 (Serine/threonine-protein kinase plk-2)
- mapk-15 (Mitogen-activated protein kinase 15)
- mex-5 (Zinc finger protein mex-5)
- H03A11.2 (NLPC_P60 domain-containing protein)
- szy-20 (SUZ domain-containing protein;Suppressor of zyg-1 protein 20)
- dyf-11 (TRAF3-interacting protein 1)
- cdc-42 (Cell division control protein 42 homolog)
- pat-10 (EF-hand domain-containing protein)
- bbs-1 (BBSome complex member BBS1)
- tnc-2 (Troponin C)
- tpxl-1 (TPX2 domain-containing protein)
- daf-10 (Intraflagellar transport protein 122 homolog)
- mei-1 (Meiotic spindle formation protein mei-1)
- rack-1 (Small ribosomal subunit protein RACK1)
- tbg-1 (Tubulin gamma chain)
- F47G4.4 (WD_REPEATS_REGION domain-containing protein)
- ceph-41 (Rhodanese domain-containing protein)
- osm-12 (BBSome complex member bbs-7)
- zyg-9 (Zygote defective protein 9)
- spot-1 (Putative methyltransferase spot-1)
- gtap-1 (Dynein heavy chain 7, axonemal)
- jtr-1 (Protein JTB)
- dnc-4 (Dynactin subunit 4)
- sas-5 (Spindle assembly abnormal protein 5)
- pals-37 (Protein containing ALS2cr12 (ALS2CR12) signature)
- oma-2 (CCCH-type zinc finger protein oma-2)
- smo-1 (Small ubiquitin-related modifier)
- tac-1 (Transforming acid coiled-coil-containing protein 1)
- F09G8.5 (leucine-rich repeat domain-containing protein)
- osm-1 (Intraflagellar transport protein osm-1)
- zyg-8 (Serine/threonine-protein kinase zyg-8)
- dyrb-1 (Dynein light chain roadblock)
- pph-4.1 (Serine/threonine-protein phosphatase 4 catalytic subunit 1)
- cal-2 (EF-hand domain-containing protein)
- bbs-9 (Protein pthb1 homolog)
- pie-1 (Pharynx and intestine in excess protein 1)
- sys-1 (Beta-catenin homolog sys-1)
- mks-5 (Protein fantom)
- mksr-2 (B9 domain-containing protein 2)
- sas-4 (Spindle assembly abnormal protein 4)
- pig-1 (Maternal embryonic leucine zipper kinase)
- spd-2 (Spindle-defective protein 2)
- sas-6 (Spindle assembly abnormal protein 6)
- bbs-4 (BBSome complex member bbs-4)
- cal-3 (EF-hand domain-containing protein)
- zfyv-19 (FYVE-type domain-containing protein)
- T08G11.3 (uncharacterized protein)
- kin-19 (Casein kinase I isoform alpha)
- T09B4.4 (EF-hand domain-containing protein)
- noca-2 (EF-hand domain-containing protein)
- ptr-25 (SSD domain-containing protein)
- cdc-14 (Tyrosine-protein phosphatase cdc-14)
- toe-2 (Target of ERK kinase mpk-1)
- sas-1 (C2 domain-containing protein)
- jbts-14 (Transmembrane protein 237 homolog)
- lron-7 (LRRCT domain-containing protein)
- blos-2 (Biogenesis of lysosome-related organelles complex 1 subunit 2)
- osm-6 (Intraflagellar transport protein 52 C-terminal domain-containing protein)
- nud-2 (Protein nud-2)
- grdn-1 (Girdin homolog)
- cfap-20 (Cilia- and flagella-associated protein 20)
- gasr-8 (uncharacterized protein)
- sep-1 (Separin homolog sep-1)
- F54A3.2 (TOG domain-containing protein)
- oma-1 (CCCH-type zinc finger protein oma-1)
- flcn-1 (Folliculin;Folliculin DENN domain-containing protein;UDENN FLCN/SMCR8-type domain-containing protein)
- rilp-1 (RILP-like protein 1)
- cal-1 (Calmodulin-like protein;EF-hand domain-containing protein)
- ttll-5 (Tubulin polyglutamylase ttll-5)
- nphp-1 (Nephrocystin-1-like protein)
- ccpp-6 (Cytosolic carboxypeptidase 6)
- dnc-1 (Dynactin subunit 1;Dynein associated protein domain-containing protein)
- F26F2.7 (Protein TAPT1 homolog)
- ttll-11 (Tubulin polyglutamylase ttll-11)
- sas-7 (Spindle assembly abnormal protein 7)
- rsa-1 (Serine/threonine-protein phosphatase 2A regulatory subunit rsa-1)
- rha-1 (ATP-dependent RNA helicase A;RNA helicase)
- che-10 (Rootletin)
- dnc-2 (putative dynactin subunit 2)
- dli-1 (Dynein light intermediate chain)
- ift-20 (Intraflagellar transport protein 20 homolog)
- zyg-1 (putative serine/threonine-protein kinase zyg-1)
- dyf-19 (Fas-binding factor 1 C-terminal domain-containing protein)
- Y73B6BL.289 (Biogenesis of lysosome-related organelles complex 1 subunit 2)
- osm-5 (Intraflagellar transport protein 88 homolog)
- F47G4.5 (Katanin_con80 domain-containing protein)
- plk-1 (Serine/threonine-protein kinase plk-1)
- let-92 (Serine/threonine-protein phosphatase 2A catalytic subunit)
- ulp-4 (Ubiquitin-like protease 4)
- bbs-5 (BBSome complex member bbs-5)
- ttll-4 (Tubulin polyglutamylase ttll-4)
- evl-20 (ADP-ribosylation factor-like protein 2)
- zyg-12 (Zygote defective protein 12)
- xbx-1 (Cytoplasmic dynein 2 light intermediate chain 1)
- R08D7.5 (putative calcium-binding protein R08D7.5)
- T04H1.5 (G patch domain-containing protein 11)
- rga-3 (Rho-GAP domain-containing protein)
- lis-1 (Lissencephaly-1 homolog)
- ttll-9 (putative tubulin polyglutamylase ttll-9)
- zen-4 (Kinesin-like protein)
- paa-1 (putative serine/threonine-protein phosphatase PP2A regulatory subunit)
- car-1 (Protein LSM14 homolog car-1)
- nphp-4 (uncharacterized protein)
- cal-4 (EF-hand domain-containing protein)
- ifta-1 (Anaphase-promoting complex subunit 4-like WD40 domain-containing protein)
- cmd-1 (Calmodulin;EF-hand domain-containing protein)
- spd-5 (Spindle-defective protein 5)
- ajm-1 (Apical junction molecule;Apical junction molecule ajm-1)
- che-11 (WD_REPEATS_REGION domain-containing protein)
- tbc-19 (TBC1 domain family member 2B)
- B0563.7 (putative calcium-binding protein B0563.7)
- pcaf-1 (histone acetyltransferase)
- dyf-1 (Tetratricopeptide repeat protein 30 homolog)
- C54G6.2 (C-CAP/cofactor C-like domain-containing protein;TBCC domain-containing protein 1)
- mbk-2 (Dual specificity tyrosine-phosphorylation-regulated kinase mbk-2)
- bbs-8 (Tetratricopeptide repeat protein 8)
- dyf-13 (Intraflagellar transport protein 56 homolog)
- hyls-1 (Centriolar and ciliogenesis-associated protein hyls-1;Hydrolethalus syndrome protein 1 homolog)
- ZK430.5 (separase)
- plk-3 (Serine/threonine-protein kinase plk-3)
- bbs-2 (BBSome complex member bbs-2)
- rab-11.1 (Ras-related protein rab-11.1)
- F59G1.4 (LisH domain-containing protein;VQ domain-containing protein)
- air-2 (Aurora/IPL1-related protein kinase 2)
- rpi-2 (Protein XRP2)
- air-1 (Aurora kinase)
- ubxn-2 (SEP domain-containing protein;UBX domain-containing protein;UBX domain-containing protein 2)
- cdk-1 (Cyclin-dependent kinase 1)
- gtap-2 (Gamma-Tubulin Associating Protein)
- klp-7 (Kinesin-like protein)
- wdr-62 (Cep57 centrosome microtubule-binding domain-containing protein;Protein kinase domain-containing protein;WD Repeat protein;WD_REPEATS_REGION domain-containing protein)
- rsa-2 (Regulator of spindle assembly protein 2)
- top-1 (DNA topoisomerase 1)
- mei-2 (Meiotic spindle formation protein 2)
